Disease: mitochondrial neurodevelopmental disorder with abnormal movements and lactic acidosis, with or without seizures
Species: Mus musculus
Database: Alliance of Genome Resources disease annotations
Description: An autosomal recessive intellectual developmental disorder characterized by delayed psychomotor development, intellectual disability, and abnormal motor function, including hypotonia, dystonia, ataxia, and spasticity that has material basis in homozygous or compound heterozygous mutation in the WARS2 gene on chromosome 1p12.
Identifier: DOID:0070751
Synonyms: mitochondrial neurodevelopmental disorder with abnormal movements and lactic acidosis and with or without seizures; NEMMLAS; NEURODEVELOPMENTAL DISORDER, MITOCHONDRIAL, WITH ABNORMAL MOVEMENTS AND LACTIC ACIDOSIS, WITH OR WITHOUT SEIZURES
Parent terms: is a autosomal recessive intellectual developmental disorder
Evidence codes: IEA electronic annotation

Associated genes (1):
- Wars2 (tryptophanyl tRNA synthetase 2 (mitochondrial)): implicated via orthology, IEA based on WARS2 (Hsa)
